Set: phosphatidate phosphatase activity
Species: Homo sapiens
Database: Harmonizome dataset GO Molecular Function Annotations 2025
Description: Catalysis of the reaction: a 1,2-diacylglycerol 3-phosphate + H2O = a 1,2-diacyl-sn-glycerol + phosphate. (Gene Ontology, GO_0008195)
Link: http://amigo.geneontology.org/amigo/term/GO:0008195
Set type: molecular function
Association: gene-molecular function associations from curated gene annotations
Measurement: association by literature curation

Genes (14):
PLPPR1, LPIN3, LPIN2, PLPPR2, PLPPR5, PLPP4, PLPP1, PLPP6, PLPP5, PLPP2, PLPP3, PLPPR3, LPIN1, PLPPR4
